Gene set: 18406887-Table6
Species: Homo sapiens
Database: Harmonizome dataset GeneSigDB Published Gene Signatures
Study: PMID:18406887
Link: http://genesigdb.org/genesigdb/signaturedetail.jsp?signatureId=18406887-Table6
Set type: PubMedID
Association: gene-PubMedID associations by PubMedID of publication reporting gene signature
Measurement: association by data aggregation

Genes (19):
- ATP6V1D (ATPase H+ transporting V1 subunit D)
- BAP1 (BRCA1 associated deubiquitinase 1)
- C19orf33 (chromosome 19 open reading frame 33)
- CABIN1 (calcineurin binding protein 1)
- CCNDBP1 (cyclin D1 binding protein 1)
- CYB5R1 (cytochrome b5 reductase 1)
- DLG1 (discs large MAGUK scaffold protein 1)
- DSTN (destrin, actin depolymerizing factor)
- ELF1 (E74 like ETS transcription factor 1)
- ICAM5 (intercellular adhesion molecule 5)
- IGF2 (insulin like growth factor 2)
- IRF2BPL (interferon regulatory factor 2 binding protein like)
- LMNA (lamin A/C)
- PLIN3 (perilipin 3)
- RAB3GAP1 (RAB3 GTPase activating protein catalytic subunit 1)
- RHOD (ras homolog family member D)
- RPL36AL (ribosomal protein L36a like)
- SSH3 (slingshot protein phosphatase 3)
- TMEM160 (transmembrane protein 160)
